Organism: Xenopus laevis
Source: Alliance of Genome Resources disease annotations
Evidence codes: IEA electronic annotation

Associated genes (1):
- cog2.S (component of oligomeric golgi complex 2 S homeolog): implicated via orthology, IEA based on COG2 (Hsa)

Disease: congenital disorder of glycosylation type IIq
A congenital disorder of glycosylation type II that has material basis in an autosomal recessive mutation of the COG2 gene on chromosome 1q42.2.
Identifier: DOID:0070269
Synonyms: CDG2Q; CDG IIq; CDGIIq; COG2-CDG; COG2-related congenital disorder of glycosylation; congenital disorder of glycosylation type 2Q
Parent terms: is a congenital disorder of glycosylation type II; is a autosomal recessive disease
